Osteomyelitis, periostitis, and other infections involving bone
Homo sapiens, Enrichr library PheWeb 2019

Set type: genes mapped to variants associated with a trait
Resource: http://pheweb.sph.umich.edu/

Genes (32):
- ABHD14A (abhydrolase domain containing 14A)
- ABHD14A-ACY1 (ABHD14A-ACY1 readthrough)
- ABHD14B (abhydrolase domain containing 14B)
- ACSS2 (acyl-CoA synthetase short chain family member 2)
- ACY1 (aminoacylase 1)
- ADCK1 (aarF domain containing kinase 1)
- ALKBH1 (alkB homolog 1, histone H2A dioxygenase)
- C2CD3 (C2 domain containing 3 centriole elongation regulator)
- CHST9 (carbohydrate sulfotransferase 9)
- DDX18 (DEAD-box helicase 18)
- DNAH5 (dynein axonemal heavy chain 5)
- FGF1 (fibroblast growth factor 1)
- FIGN (fidgetin, microtubule severing factor)
- GPR62 (G protein-coupled receptor 62)
- GTSCR1 (Gilles de la Tourette syndrome chromosome region, candidate 1)
- KCNQ1 (potassium voltage-gated channel subfamily Q member 1)
- LHX3 (LIM homeobox 3)
- MYOCD (myocardin)
- PTPRD (protein tyrosine phosphatase receptor type D)
- ROBO1 (roundabout guidance receptor 1)
- SH3BGRL (SH3 domain binding glutamate rich protein like)
- SLIRP (SRA stem-loop interacting RNA binding protein)
- SLIRP-OT1 (SLIRP overlapping transcript 1)
- SNW1 (SNW domain containing 1)
- SPZ1 (spermatogenic leucine zipper 1)
- TCEA3 (transcription elongation factor A3)
- TENM4 (teneurin transmembrane protein 4)
- UQCRFS1 (ubiquinol-cytochrome c reductase, Rieske iron-sulfur polypeptide 1)
- XYLT1 (xylosyltransferase 1)
- ZFYVE16 (zinc finger FYVE-type containing 16)
- ZHX2 (zinc fingers and homeoboxes 2)
- ZNF703 (zinc finger protein 703)
